Organism: Homo sapiens
Source: Enrichr library Elsevier Pathway Collection
Set type: genes taking part in a curated pathway
Resource: http://www.transgene.ru/disease-pathways/

Genes (18):
- AKT1 (AKT serine/threonine kinase 1)
- BGLAP (bone gamma-carboxyglutamate protein)
- GLIS3 (GLIS family zinc finger 3)
- INS (insulin)
- L1CAM (L1 cell adhesion molecule)
- MAFA (MAF bZIP transcription factor A)
- NKX2-1 (NK2 homeobox 1)
- NKX6-1 (NK6 homeobox 1)
- PAX6 (paired box 6)
- RUNX2 (RUNX family transcription factor 2)
- SLC5A5 (solute carrier family 5 member 5)
- SMAD3 (SMAD family member 3)
- SPP1 (secreted phosphoprotein 1)
- TERT (telomerase reverse transcriptase)
- TG (thyroglobulin)
- THPO (thrombopoietin)
- TPO (thyroid peroxidase)
- TSHR (thyroid stimulating hormone receptor)

Gene list: GLIS3 Targets in Thyroid Dysgenesis (Hypothesis)
